Thrombotic thrombocytopenic purpura, acquired
Homo sapiens, DisGeNET, all sources

UMLS: C2584778
Class: Disease or Syndrome

Score 0.1 to 0.3 (1):
- ADAMTS13 (ADAM metallopeptidase with thrombospondin type 1 motif 13)

Score below 0.1, mostly text-mined (15):
- VWF (von Willebrand factor)
- HLA-DRB1 (major histocompatibility complex, class II, DR beta 1)
- HLA-DQB1 (major histocompatibility complex, class II, DQ beta 1)
- SERPINE1 (serpin family E member 1)
- PLG (plasminogen)
- S100B (S100 calcium binding protein B)
- THBS1 (thrombospondin 1)
- THBS2 (thrombospondin 2)
- TNNI3 (troponin I3, cardiac type)
- CRISP2 (cysteine rich secretory protein 2)
- ZFP36 (ZFP36 zinc finger CCCH-type)
- CFHR3 (complement factor H related 3)
- SH3BP4 (SH3 domain binding protein 4)
- SPZ1 (spermatogenic leucine zipper 1)
- PRSS55 (serine protease 55)
